# Thiamine Deficiency

Organism: Homo sapiens
Source: Harmonizome dataset DisGeNET Gene-Disease Associations
Set type: disease
Association: gene-disease associations curated from genetic association studies
Measurement: genetic association by data aggregation from genome-wide association and other genetic association studies

Genes (17):
CHAT SLC19A2 PSEN1 WFS1 PDP1 BECN1 SLC19A3 APP HIF1A JAK2 SLC22A1 MAOB TKT SLC35F3 SERPINA1 HNF1A BNIP3

Link: https://www.disgenet.org/browser/0/1/0/C0039841
